pancreas (part 5 of 6)
Mus musculus, Alliance of Genome Resources curated wild-type expression

Identifier: EMAPA:17503
Parent terms: is a foregut-midgut junction gland; part of gut; part of foregut-midgut junction
Child terms with annotated genes: body of pancreas (7); head of pancreas (12); tail of pancreas (7); pancreas mesenchyme (93); pancreas parenchyma (187); pancreatic duct (131); dorsal pancreatic duct (6); endocrine pancreas (185); exocrine pancreas (96); pancreas epithelium (476); pancreas vasculature (19); pancreas lobe (83)
Aspect: anatomical structure

Genes expressed here, continued:
- Ucn3: (TS28, knock-in reporter) PMID:24194600
- Qars1: (TS22, RNA in situ) PMID:14681479
- Sema3f: (TS23, RNA in situ) PMID:21267068
- Skint5: (TS28, RT-PCR) PMID:18408721
- Dlx3 (distal-less homeobox 3): (TS22, RNA in situ) PMID:14681479
- Csnk2a2: (TS22, RNA in situ) PMID:14681479; (TS23, RNA in situ) PMID:21267068
- Top2a: (TS22, RNA in situ) PMID:14681479
- Gpr87: (TS28, knock-in reporter) PMID:24194600
- Pip4k2c: (TS28, knock-in reporter) PMID:24194600
- Cd47: (TS28, RT-PCR)
- Dkk1: (TS20, immunohistochemistry) PMID:26450967; (TS20, RT-PCR) PMID:26450967; 2 more
- Meioc: (TS28, RT-PCR) PMID:26742488
- Itpa: (TS22, RNA in situ) PMID:14681479
- Ltbp3: (TS21, RNA in situ) PMID:7730318; (TS24, RNA in situ) PMID:7730318
- Plagl2: (TS20, RNA in situ) PMID:16193498
- Slc38a10: (TS22, RNA in situ) PMID:14681479
- Chrnb2 (cholinergic receptor nicotinic beta 2 subunit): (TS22, RNA in situ) PMID:14681479
- Tgs1: (TS24, immunohistochemistry) PMID:22982455
- Nars1: (TS22, RNA in situ) PMID:14681479
- Pde4d (phosphodiesterase 4D, cAMP specific): (TS22, RNA in situ) PMID:14681479
- Ptprm: (TS22, RNA in situ) PMID:9510027; (TS22, RNA in situ) PMID:14681479
- Znrd2: (TS23, RNA in situ) PMID:21267068
- Hprt1: (TS23, RNA in situ) PMID:21267068; (TS22, RNA in situ) PMID:14681479
- Nrk: (TS22, RNA in situ) PMID:14681479
- Abcc8: (TS23, RT-PCR) PMID:18554416; (TS23, RNA in situ) PMID:21267068; 2 more
- Ikzf5: (TS28, knock-in reporter) PMID:24194600
- Atp5mf: (TS22, RNA in situ) PMID:14681479
- Try4: (TS28, knock-in reporter) PMID:24194600
- Lrp5: (TS28, RT-PCR); (TS23, RNA in situ) PMID:21267068; 1 more
- Tacc1: (TS24, immunohistochemistry) PMID:16496324
- Cnih1: (TS22, RNA in situ) PMID:14681479
- Myc: (TS22, RNA in situ) PMID:2911736; (TS24, RNA in situ) PMID:2911736; 2 more
- Bex1: (TS20, RNA in situ) PMID:24390927; (TS21, RT-PCR) PMID:25143383
- Nkx6-1: (TS28, RT-PCR) PMID:17936263; (TS22, RNA in situ) PMID:16326147; 36 more
- Slc25a1: (TS28, western) PMID:31959914
- Eppk1: (TS28, RT-PCR) PMID:20151282; (TS23, RNA in situ) PMID:21267068
- Golga3: (TS28, knock-in reporter) PMID:24194600
- Ndufa10 (NADH:ubiquinone oxidoreductase subunit A10): (TS22, RNA in situ) PMID:14681479
- Dcaf10: (TS28, knock-in reporter) PMID:24194600
- Ager: (TS28, RT-PCR)
- Slc7a4: (TS22, RNA in situ) PMID:14681479
- Tmem222: (TS28, knock-in reporter) PMID:24194600
- Smad2: (TS20, immunohistochemistry) PMID:12799085
- Trip13: (TS22, RNA in situ) PMID:14681479
- Eem1 (extra-embryonic membrane 1): (TS23, immunohistochemistry) PMID:10822273
- Mnx1: (TS23, immunohistochemistry) PMID:18199433
- Adamts1: (TS27, RNase protection) PMID:12049787; (TS28, RNase protection) PMID:12049787; 7 more
- Gpr20 (G protein-coupled receptor 20): (TS28, knock-in reporter) PMID:24194600
- Fgd1: (TS28, RT-PCR)
- Pdgfa: (TS28, RT-PCR); (TS28, knock-in reporter) PMID:25166724
- Rapgef1: (TS28, knock-in reporter) PMID:24194600
- Nos1: (TS22, RNA in situ) PMID:14681479
- Rbpjl: (TS21, RT-PCR) PMID:18554416; (TS28, knock-in reporter) PMID:24194600; 3 more
- Tle5: (TS22, RNA in situ) PMID:14681479; (TS23, RNA in situ) PMID:21267068
- Dusp1: (TS21, RT-PCR) PMID:18554416; (TS22, RNA in situ) PMID:14681479; 2 more
- Kirrel2: (TS23, RNA in situ) PMID:21267068
- B3galt2: (TS28, RT-PCR)
- Bmi1: (TS28, knock-in reporter) PMID:24194600; (TS23, RNA in situ) PMID:21267068; 1 more
- Dnajc18: (TS28, knock-in reporter) PMID:24194600
- Cdhr1: (TS23, RNA in situ) PMID:21267068
- Map2k3: (TS22, RNA in situ) PMID:14681479
- Cd164: (TS23, RNA in situ) PMID:21267068; (TS28, northern) PMID:10491205
- Rnf146: (TS22, RNA in situ) PMID:17609113
- Vps35: (TS28, RT-PCR)
- Igfbpl1: (TS22, RNA in situ) PMID:17953485; (TS22, RNA in situ) PMID:14681479
- Gmppb: (TS22, RNA in situ) PMID:14681479
- Fos: (TS28, RT-PCR)
- Rara: (TS28, northern) PMID:2544807; (TS28, RT-PCR)
- Tgif1: (TS26, RT-PCR) PMID:15749073; (TS27, RT-PCR) PMID:15749073; 2 more
- Ift74: (TS28, knock-in reporter) PMID:24194600
- Mast3: (TS28, knock-in reporter) PMID:24194600
- Tomm70a: (TS22, RNA in situ) PMID:14681479
- Lmtk2: (TS23, RNA in situ) PMID:21267068
- Gata5 (GATA binding protein 5): (TS28, RT-PCR) PMID:15539431
- Il6ra: (TS28, knock-in reporter) PMID:24194600
- Wif1: (TS22, RT-PCR) PMID:26450967; (TS20, RT-PCR) PMID:26450967
- Hnrnpab: (TS28, knock-in reporter) PMID:24194600
- Zfp609: (TS28, knock-in reporter) PMID:24194600
- Ccr6 (C-C motif chemokine receptor 6): (TS28, RT-PCR)
- Cdk2: (TS22, RNA in situ) PMID:14681479
- Rgs2: (TS28, RT-PCR)
- Ush1c: (TS28, western) PMID:15461667; (TS28, RT-PCR) PMID:15461667
- Septin7: (TS22, RNA in situ) PMID:14681479
- Ints10: (TS28, knock-in reporter) PMID:24194600
- Igsf11: (TS28, knock-in reporter) PMID:24194600
- Tmub2: (TS28, knock-in reporter) PMID:24194600
- Gc (vitamin D binding protein): (TS28, knock-in reporter) PMID:24194600
- Glud1: (TS22, RNA in situ) PMID:14681479
- Gck: (TS22, RNA in situ) PMID:14681479; (TS22, RNA in situ) PMID:17626619; 1 more
- Lamc1: (TS22, RNA in situ) PMID:14681479; (TS20, immunohistochemistry) PMID:31323030
- Pcdh1: (TS22, RNA in situ) PMID:21362171
- Ets1: (TS22, RNA in situ) PMID:14681479
- Dnajc30: (TS28, knock-in reporter) PMID:24194600
- Snhg8: (TS22, RNA in situ) PMID:14681479
- Ppm1f: (TS28, knock-in reporter); (TS28, RT-PCR)
- Bex2: (TS23, RNA in situ) PMID:21267068; (TS21, RT-PCR) PMID:25143383
- Dlx5: (TS22, RNA in situ) PMID:14681479
- Cdc34: (TS28, knock-in reporter) PMID:24194600
- Nme6: (TS22, RNA in situ) PMID:14681479; (TS28, knock-in reporter) PMID:24194600
- Csrp2: (TS23, RNA in situ) PMID:21267068
- Map3k1: (TS28, RT-PCR)
- Cops2: (TS22, RNA in situ) PMID:14681479
- Tspan7: (TS23, RNA in situ) PMID:21267068
- Acsl4: (TS22, RNA in situ) PMID:14681479; (TS23, RNA in situ) PMID:21267068
- Elf2: (TS22, RNA in situ) PMID:17609113; (TS22, RNA in situ) PMID:14681479
- Hif1a (hypoxia inducible factor 1, alpha subunit): (TS25, immunohistochemistry) PMID:25186293; (TS23, immunohistochemistry) PMID:31323030
- Tmem181a: (TS28, knock-in reporter) PMID:24194600
- Mrpl24 (mitochondrial ribosomal protein L24): (TS23, RNA in situ) PMID:21267068
- Kcna1: (TS28, knock-in reporter) PMID:24194600
- Fth1 (ferritin heavy polypeptide 1): (TS28, knock-in reporter) PMID:24194600
- Emc9: (TS28, RT-PCR) PMID:11345588
- Afp: (TS23, RNA in situ) PMID:21267068
- Gas5: (TS22, RNA in situ) PMID:14681479
- Elk3: (TS22, RNA in situ) PMID:14681479
- Ippk: (TS28, knock-in reporter) PMID:24194600; (TS22, RNA in situ) PMID:14681479
- Os9: (TS22, RNA in situ) PMID:14681479
- Kdf1: (TS23, RNA in situ) PMID:21267068
- Kdm1b (lysine (K)-specific demethylase 1B): (TS22, RNA in situ) PMID:14681479
- Nr1d1 (nuclear receptor subfamily 1, group D, member 1): (TS28, knock-in reporter) PMID:24194600
- Pde3b: (TS28, knock-in reporter) PMID:24194600; (TS22, RNA in situ) PMID:14681479
- Mir124a-2: (TS22, RT-PCR) PMID:17462994; (TS26, RT-PCR) PMID:17462994; 1 more
- H3f3b: (TS28, RT-PCR) PMID:26159997
- Hmces (5-hydroxymethylcytosine (hmC) binding, ES cell specific): (TS28, RT-PCR) PMID:29020633
- Dctn2: (TS28, knock-in reporter) PMID:24194600
- Ms4a1: (TS28, RT-PCR)
- Prkx: (TS22, immunohistochemistry) PMID:15879576
- Rcl1: (TS23, RNA in situ) PMID:21267068
- Sdha: (TS22, RNA in situ) PMID:17626619; (TS22, RNA in situ) PMID:14681479; 1 more
- Fzd4: (TS20, RT-PCR) PMID:26450967; (TS28, knock-in reporter) PMID:24194600; 1 more
- Nme7 (NME/NM23 family member 7): (TS23, RNA in situ) PMID:21267068; (TS22, RNA in situ) PMID:14681479
- Rilpl2: (TS28, knock-in reporter) PMID:24194600
- Adam33: (TS28, RT-PCR) PMID:11897009
- Hk2: (TS22, RNA in situ) PMID:17626619
- Atrn: (TS28, knock-in reporter) PMID:24194600
- Ranbp2: (TS28, knock-in reporter) PMID:24194600
- Tmem50b (transmembrane protein 50B): (TS22, RNA in situ) PMID:14681479
- Apex1: (TS23, RNA in situ) PMID:21267068
- Dvl2 (dishevelled segment polarity protein 2): (TS28, RT-PCR)
- Ppa1: (TS23, RNA in situ) PMID:21267068; (TS22, RNA in situ) PMID:14681479
- Faf1: (TS28, RT-PCR); (TS28, western) PMID:18303090
- Cpa2 (carboxypeptidase A2, pancreatic): (TS28, knock-in reporter) PMID:24194600
- Nutf2: (TS28, knock-in reporter) PMID:24194600
- Samd9l: (TS28, RT-PCR) PMID:21412262
- Arap1: (TS28, knock-in reporter) PMID:24194600
- Large2: (TS23, RNA in situ) PMID:21267068
- Kcnj14: (TS23, RNA in situ) PMID:21267068
- Ptcd3: (TS28, knock-in reporter) PMID:24194600
- Dnajc9: (TS28, knock-in reporter) PMID:24194600
- Ogdh: (TS22, RNA in situ) PMID:14681479; (TS22, RNA in situ) PMID:17626619
- Pfkl (phosphofructokinase, liver, B-type): (TS22, RNA in situ) PMID:12466854; (TS22, RNA in situ) PMID:17626619; 1 more
- Elmo3 (engulfment and cell motility 3): (TS28, knock-in reporter) PMID:24194600
- Bmp4: (TS21, RT-PCR) PMID:12666204; (TS23, RT-PCR) PMID:12666204; 6 more
- Atp5f1b: (TS28, western) PMID:23889209; (TS22, RNA in situ) PMID:14681479
- Wt1: (TS23, RNA in situ) PMID:8382938
- Aldh18a1: (TS22, RNA in situ) PMID:14681479
- Map7: (TS28, northern) PMID:9745708; (TS28, western) PMID:9745708
- Pcdhg: (TS22, RNA in situ) PMID:14681479
- Hoxa6: (TS21, RT-PCR) PMID:26450967; (TS24, RT-PCR) PMID:26450967; 2 more
- Hdac6: (TS23, RNA in situ) PMID:21267068
- Kcnma1: (TS28, RT-PCR) PMID:16081418
- Ugt1a6b: (TS22, RNA in situ) PMID:14681479; (TS23, RNA in situ) PMID:21267068
- Cbx5: (TS22, RNA in situ) PMID:14681479
- Slc6a11: (TS28, RT-PCR)
- Kcnj4 (potassium inwardly-rectifying channel, subfamily J, member 4): (TS28, RT-PCR)
- Hnf1aos1: (TS23, RT-PCR) PMID:23040067; (TS21, RT-PCR) PMID:23040067
- Med15: (TS20, RT-PCR) PMID:39379383; (TS22, RT-PCR) PMID:39379383; 10 more
- Patz1: (TS22, RNA in situ) PMID:14681479; (TS28, knock-in reporter) PMID:24194600; 1 more
- G6pc2 (glucose-6-phosphatase, catalytic, 2): (TS28, northern) PMID:10078553
- Ehmt2: (TS22, RNA in situ) PMID:14681479
- Ccnt1: (TS28, western) PMID:19364821
- Gapdh: (TS22, RNA in situ) PMID:17626619; (TS22, RNA in situ) PMID:14681479
- Phka2: (TS28, knock-in reporter) PMID:24194600
- Atp13a2: (TS28, knock-in reporter) PMID:24194600
- Mir124a-1 (microRNA 124a-1): (TS28, RT-PCR) PMID:17462994
- Ppard: (TS28, RT-PCR)
- Cnot1: (TS22, RNA in situ) PMID:14681479; (TS28, western) PMID:21741365
- Nfatc4: (TS23, RNA in situ) PMID:21267068
- Cxadr: (TS24, immunohistochemistry) PMID:15979067; (TS23, RNA in situ) PMID:21267068
- Echdc2: (TS22, RNA in situ) PMID:14681479
- Mtmr7: (TS23, RNA in situ) PMID:21267068; (TS22, RNA in situ) PMID:14681479
- Mtmr3: (TS28, knock-in reporter) PMID:24194600
- Ntan1: (TS28, RT-PCR); (TS22, RNA in situ) PMID:14681479
- Fitm2: (TS28, knock-in reporter) PMID:24194600
- Bmpr2: (TS25, RT-PCR) PMID:12666204; (TS27, RT-PCR) PMID:12666204; 5 more
- Slc25a39: (TS23, RNA in situ) PMID:21267068
- Mdh1: (TS22, RNA in situ) PMID:14681479
- Lgals3bp: (TS23, RNA in situ) PMID:21267068
- Epha5: (TS22, RT-PCR) PMID:16446123; (TS21, RNA in situ) PMID:16446123; 2 more
- Ide: (TS23, RNA in situ) PMID:21267068; (TS22, RNA in situ) PMID:14681479
- Rnase4: (TS23, RNA in situ) PMID:21267068
- Sox17: (TS20, RT-PCR) PMID:12815626; (TS26, RT-PCR) PMID:12815626; 1 more
- Mapk3: (TS20, western) PMID:20934536; (TS22, RNA in situ) PMID:14681479; 3 more
- Abca1: (TS28, knock-in reporter) PMID:24194600
- Med28: (TS28, knock-in reporter) PMID:24194600
- Myorg: (TS28, knock-in reporter) PMID:24194600
- Adar (adenosine deaminase, RNA-specific): (TS26, RT-PCR) PMID:36458554; (TS28, RT-PCR) PMID:36458554; 3 more
- Acot2: (TS22, RNA in situ) PMID:14681479
- Dhh: (TS20, RT-PCR) PMID:26932670
- Ndn (necdin, MAGE family member): (TS22, RNA in situ) PMID:14681479
- Ehhadh: (TS22, RNA in situ) PMID:14681479
- Ak3: (TS22, RNA in situ) PMID:14681479
- Wdr12: (TS28, knock-in reporter) PMID:24194600
- Thra: (TS28, knock-in reporter) PMID:24194600; (TS22, RNA in situ) PMID:14681479
- C2cd4b: (TS24, RT-PCR) PMID:27349930; (TS26, RT-PCR) PMID:27349930; 6 more
- Esrrg (estrogen-related receptor gamma): (TS28, RT-PCR)
- Tnk1: (TS28, knock-in reporter) PMID:24194600
- Plcb3: (TS22, RNA in situ) PMID:14681479
- Cars1 (cysteinyl-tRNA synthetase 1): (TS22, RNA in situ) PMID:14681479
- Cbfb: (TS22, RNA in situ) PMID:14681479
- Ghitm: (TS22, RNA in situ) PMID:14681479
- Zfp60: (TS28, knock-in reporter) PMID:24194600
- Phf2: (TS22, RNA in situ) PMID:14681479
- Orc5 (origin recognition complex, subunit 5): (TS23, RNA in situ) PMID:21267068
- H3c6: (TS28, RT-PCR) PMID:26159997
- Nfatc3: (TS28, knock-in reporter) PMID:24194600
- Mmp9: (TS21, RT-PCR) PMID:31323030
- Cd99l2: (TS28, RNA in situ) PMID:12706889
- Igf2bp2: (TS28, western) PMID:21576258
- Ntaq1 (N-terminal glutamine amidase 1): (TS28, knock-in reporter) PMID:24194600
- Tbk1: (TS22, RNA in situ) PMID:14681479
- Betalinc1: (TS23, RT-PCR) PMID:26944677
- Bambi: (TS28, knock-in reporter) PMID:24194600; (TS22, RNA in situ) PMID:14681479
- Micos13: (TS28, knock-in reporter) PMID:24194600
- Nkx3-2: (TS21, RT-PCR) PMID:30771302; (TS20, RT-PCR) PMID:30771302; 2 more
- Fam246a: (TS28, RT-PCR) PMID:32668405
- Gnpda2: (TS28, knock-in reporter) PMID:24194600
- Sema3c: (TS22, RNA in situ) PMID:14681479
- Alg2: (TS28, knock-in reporter) PMID:24194600; (TS22, RNA in situ) PMID:14681479
- Casp3: (TS27, immunohistochemistry) PMID:17355878; (TS24, immunohistochemistry) PMID:17355878; 3 more
- Birc5: (TS22, RNA in situ) PMID:14681479
- Hnrnpdl: (TS22, RNA in situ) PMID:14681479
- Plekhg3: (TS23, RNA in situ) PMID:21267068
- Ccn2: (TS22, immunohistochemistry) PMID:10595311
- Tent5c: (TS23, RNA in situ) PMID:21267068
- Borcs6: (TS28, knock-in reporter) PMID:24194600
- Rpsa: (TS28, RT-PCR)
- Ctsk: (TS28, northern) PMID:8814310
- Ifit1: (TS22, RNA in situ) PMID:14681479
- Tpcn1: (TS28, knock-in reporter) PMID:24194600
- Rrm2b: (TS22, RNA in situ) PMID:14681479
- Pde4dip: (TS28, knock-in reporter) PMID:24194600
- Abcc4: (TS22, RNA in situ) PMID:14681479
- Got2: (TS22, RNA in situ) PMID:14681479
- Hkdc1: (TS22, RNA in situ) PMID:14681479; (TS23, RNA in situ) PMID:21267068
- Gphr: (TS23, RNA in situ) PMID:21267068
- Phtf1 (putative homeodomain transcription factor 1): (TS28, knock-in reporter) PMID:24194600
- Elf5: (TS22, RNA in situ) PMID:17609113
- Ube2k: (TS22, RNA in situ) PMID:14681479
- Nup210: (TS21, RNA in situ) PMID:10469352
- Neurog3: (TS21, RNA in situ) PMID:14702043; (TS21, RNA in situ) PMID:12666204; 93 more
- Acad8: (TS22, RNA in situ) PMID:14681479
- Jam3 (junction adhesion molecule 3): (TS28, knock-in reporter) PMID:24194600
- B830012L14Rik: (TS21, RNA in situ) PMID:21706278; (TS23, RNA in situ) PMID:21706278
- Ypel3: (TS28, knock-in reporter) PMID:24194600
- Gpc4: (TS23, RNA in situ) PMID:21267068
- Nt5c: (TS28, knock-in reporter) PMID:24194600
- Psma1: (TS23, RNA in situ) PMID:21267068
- Aldh1a3: (TS22, RNA in situ) PMID:14681479
- Extl3: (TS21, northern) PMID:14618397; (TS28, northern) PMID:14618397; 9 more
- Tbxa2r: (TS28, RT-PCR)
- Atp5f1a: (TS28, western) PMID:23889209; (TS22, RNA in situ) PMID:14681479
- Stx18: (TS28, knock-in reporter) PMID:24194600
- Ckap4: (TS28, knock-in reporter) PMID:24194600
- Pawr: (TS28, knock-in reporter) PMID:24194600
- Abcg1: (TS22, RNA in situ) PMID:14681479; (TS28, RT-PCR)
- Pcnx3: (TS28, knock-in reporter) PMID:24194600
- Mybl2: (TS28, knock-in reporter) PMID:24194600
- Rint1: (TS28, knock-in reporter) PMID:24194600
- Map4k3: (TS22, RNA in situ) PMID:14681479
- Epha3 (Eph receptor A3): (TS20, RT-PCR) PMID:16446123; (TS21, RNA in situ) PMID:16446123; 3 more
- Mtmr1: (TS22, RNA in situ) PMID:14681479; (TS28, knock-in reporter); 1 more
- Prss3b: (TS28, knock-in reporter) PMID:24194600; (TS23, RNA in situ) PMID:21267068
- Jak3: (TS28, RT-PCR)
- Hif1an: (TS28, western) PMID:20399150
- Mettl28: (TS28, knock-in reporter) PMID:24194600
- Men1: (TS28, western) PMID:10341092
- Habp2: (TS21, RT-PCR) PMID:18554416; (TS23, RT-PCR) PMID:18554416; 2 more
- Hadh: (TS22, RNA in situ) PMID:14681479; (TS28, RT-PCR)
- Vti1a: (TS28, knock-in reporter) PMID:24194600
- Trit1: (TS28, knock-in reporter) PMID:24194600; (TS22, RNA in situ) PMID:14681479
- Mmp17: (TS28, knock-in reporter); (TS28, RT-PCR)
- Hmgn1: (TS22, RNA in situ) PMID:12466854; (TS22, RNA in situ) PMID:14681479
- Pdxk: (TS22, RNA in situ) PMID:14681479; (TS23, RNA in situ) PMID:21267068
- Htr7: (TS28, RT-PCR)
- Prdx3: (TS28, RT-PCR)
- Xpo1: (TS22, RNA in situ) PMID:14681479
- Nudt5: (TS22, RNA in situ) PMID:14681479
- Ifnar2: (TS28, northern) PMID:11154225; (TS22, RNA in situ) PMID:12466854
- Sfrp2: (TS20, RT-PCR) PMID:26450967; (TS22, RT-PCR) PMID:26450967
- Adamtsl2: (TS25, RNA in situ) PMID:17509843; (TS24, immunohistochemistry) PMID:17509843
- Ern1: (TS23, RNA in situ) PMID:21267068
- Cdh11: (TS22, RNA in situ) PMID:14681479
- Ankib1: (TS28, knock-in reporter) PMID:24194600
- Mpp2: (TS28, knock-in reporter) PMID:24194600
- Krt18: (TS23, RNA in situ) PMID:21267068
- Ndufs3: (TS22, RNA in situ) PMID:14681479; (TS23, RNA in situ) PMID:21267068
- Ndufab1: (TS22, RNA in situ) PMID:14681479; (TS23, RNA in situ) PMID:21267068
- Mboat7 (membrane bound O-acyltransferase domain containing 7): (TS22, RNA in situ) PMID:14681479
- Cct8: (TS22, RNA in situ) PMID:12466854
- Slc17a4: (TS22, RNA in situ) PMID:14681479; (TS23, RNA in situ) PMID:21267068
- Stox2: (TS28, knock-in reporter) PMID:24194600
- Dpp9: (TS28, knock-in reporter) PMID:24194600
- Sin3a: (TS22, RNA in situ) PMID:17609113
- Ndufa2: (TS22, RNA in situ) PMID:14681479
- Gpr37: (TS28, RT-PCR)
- Cpt2: (TS22, RNA in situ) PMID:14681479
- Dnmt1 (DNA methyltransferase 1): (TS22, RNA in situ) PMID:14681479
- Csf1: (TS28, RT-PCR) PMID:20504948
- Ednra: (TS28, knock-in reporter) PMID:24194600
- Kyat1: (TS22, RNA in situ) PMID:14681479
- Ang: (TS23, RNA in situ) PMID:21267068; (TS28, knock-in reporter) PMID:24194600
- Axin2: (TS21, RT-PCR) PMID:18452912; (TS28, knock-in reporter) PMID:24194600; 1 more
- Rufy3: (TS28, knock-in reporter) PMID:24194600
- BC006965: (TS23, RNA in situ) PMID:21267068
- Dact1 (dishevelled-binding antagonist of beta-catenin 1): (TS28, RT-PCR) PMID:24681206
- Arpc5l: (TS28, knock-in reporter) PMID:24194600
- Emb: (TS23, RNA in situ) PMID:21267068
- Galk1: (TS22, RNA in situ) PMID:14681479
- Cldn23: (TS28, RT-PCR) PMID:22275141; (TS23, RT-PCR) PMID:22275141; 1 more
- Rpl7l1: (TS28, knock-in reporter) PMID:24194600
- Arg1: (TS22, RNA in situ) PMID:14681479; (TS21, RNA in situ) PMID:12049781; 3 more
- Papss2: (TS22, RNA in situ) PMID:14681479
- Pigp (phosphatidylinositol glycan anchor biosynthesis, class P): (TS22, RNA in situ) PMID:14681479
- F3: (TS22, immunohistochemistry) PMID:8686734; (TS22, RNA in situ) PMID:8686734; 1 more
- Ptger1: (TS28, RT-PCR)
- Dmd: (TS23, RNA in situ) PMID:7987307; (TS28, knock-in reporter) PMID:9626497
- H3f3a: (TS28, RT-PCR) PMID:26159997
- Cyp4f13: (TS22, RNA in situ) PMID:14681479
- Laptm4a: (TS28, RT-PCR)
- Sod1: (TS21, RNA in situ) PMID:17786570; (TS25, RNA in situ) PMID:17786570; 7 more
- Lyar: (TS23, RNA in situ) PMID:21267068
- Mef2c: (TS22, RNA in situ) PMID:14681479
- Wdr45: (TS28, western) PMID:34799629
- Mansc1: (TS22, RNA in situ) PMID:14681479
- Id2: (TS20, RNA in situ) PMID:8922523
- Cdh4: (TS24, RT-PCR) PMID:8247017; (TS28, knock-in reporter) PMID:24194600; 2 more
- Mir19b-2: (TS28, RT-PCR) PMID:21781967; (TS20, RT-PCR) PMID:21781967; 2 more
- Il6st: (TS28, knock-in reporter) PMID:24194600
- Phox2b (paired-like homeobox 2b): (TS25, immunohistochemistry) PMID:17355878; (TS23, immunohistochemistry) PMID:17355878
- Zfp420: (TS28, knock-in reporter) PMID:24194600
- Cldn3: (TS20, RT-PCR) PMID:22275141; (TS28, RT-PCR) PMID:22275141; 4 more
- Camk2b: (TS28, RT-PCR)
- Parp8 (poly (ADP-ribose) polymerase family, member 8): (TS28, knock-in reporter) PMID:24194600
- Dok5: (TS28, RT-PCR) PMID:19800350
- Ppp1r26: (TS28, knock-in reporter) PMID:24194600
- Nanp (N-acetylneuraminic acid phosphatase): (TS22, RNA in situ) PMID:14681479
- Mir134 (microRNA 134): (TS28, RT-PCR) PMID:17936263; (TS24, RT-PCR) PMID:17936263; 1 more
- Nkx6-2: (TS22, RNA in situ) PMID:16326147
- Ndfip2: (TS23, RNA in situ) PMID:21267068
- Ccm2: (TS22, RNA in situ) PMID:16455310
- Tpp1: (TS28, RT-PCR)
- Lrrfip1: (TS28, knock-in reporter) PMID:24194600
- Vars1: (TS22, RNA in situ) PMID:14681479
- Ppfia2: (TS28, knock-in reporter) PMID:24194600
- Ccl9: (TS28, RT-PCR)
- Macir (macrophage immunometabolism regulator): (TS28, knock-in reporter) PMID:24194600
- Mlx: (TS28, knock-in reporter) PMID:24194600
- Fxr1: (TS28, RT-PCR) PMID:32328638
- Lta4h: (TS22, RNA in situ) PMID:14681479
- Dlx1: (TS22, RNA in situ) PMID:14681479
- Ramp1: (TS28, northern) PMID:10854696
- Igf2: (TS22, RNA in situ) PMID:14681479
- Bdkrb1: (TS28, RT-PCR)
- Bub1: (TS23, RNA in situ) PMID:21267068; (TS22, RNA in situ) PMID:14681479
- Papss1: (TS22, RNA in situ) PMID:14681479
- Ca12: (TS21, immunohistochemistry) PMID:16719910; (TS20, immunohistochemistry) PMID:16719910
- Bad: (TS28, RT-PCR)
- Gata4: (TS20, RT-PCR) PMID:15539431; (TS20, RT-PCR) PMID:26932670; 9 more
- Nr2f2: (TS22, RNA in situ) PMID:14681479; (TS20, RNA in situ) PMID:7708064; 1 more
- Mirlet7b: (TS22, RT-PCR) PMID:22764048
- Ldlrad3 (low density lipoprotein receptor class A domain containing 3): (TS23, RNA in situ) PMID:21267068
- Prkcsh: (TS28, knock-in reporter) PMID:24194600
- Lhx4 (LIM homeobox protein 4): (TS22, RNA in situ) PMID:14681479
- Dkk3 (dickkopf WNT signaling pathway inhibitor 3): (TS20, RT-PCR) PMID:26450967; (TS22, RT-PCR) PMID:26450967
- Rer1: (TS28, knock-in reporter) PMID:24194600
- Hpgds: (TS22, RNA in situ) PMID:14681479
- Degs1: (TS23, RNA in situ) PMID:21267068; (TS22, RNA in situ) PMID:14681479
- Nr2f6: (TS21, RT-PCR) PMID:18554416; (TS26, RT-PCR) PMID:18554416; 3 more
- Pamr1: (TS23, RT-PCR) PMID:18554416; (TS23, RT-PCR) PMID:26944677; 3 more
- Dclk2: (TS22, RNA in situ) PMID:14681479
- Ffar3: (TS28, RT-PCR) PMID:21518883
- Rab25: (TS23, RNA in situ) PMID:21267068
- Capn5: (TS28, RT-PCR)
- Mis18a: (TS22, RNA in situ) PMID:14681479
- Cnbp (cellular nucleic acid binding protein): (TS28, RT-PCR); (TS28, knock-in reporter) PMID:24194600
- Ucp2: (TS23, northern) PMID:9559644
- Plagl1: (TS23, RT-PCR) PMID:21305342; (TS27, RT-PCR) PMID:21305342; 11 more
- Hmox1: (TS21, RT-PCR) PMID:31323030
- Gstz1: (TS22, RNA in situ) PMID:14681479
- Tubb4a: (TS22, RNA in situ) PMID:14681479
- Eif2b4: (TS28, knock-in reporter) PMID:24194600
- Rnf130: (TS22, RNA in situ) PMID:17609113
- Pald1: (TS28, knock-in reporter) PMID:22354871
- Tet1: (TS28, RT-PCR) PMID:20639862
- Fbxo11 (F-box protein 11): (TS28, knock-in reporter) PMID:24194600
- Ywhag: (TS22, RNA in situ) PMID:14681479
- Nat10: (TS23, RNA in situ) PMID:21267068
- Ptpru: (TS28, knock-in reporter) PMID:24194600
- Wnk1: (TS22, RNA in situ) PMID:14681479
- Ube4b: (TS22, RNA in situ) PMID:14681479
- Rtn4ip1 (reticulon 4 interacting protein 1): (TS28, knock-in reporter) PMID:24194600
- Aldob: (TS22, RNA in situ) PMID:17626619
- Ctdspl2: (TS28, knock-in reporter) PMID:24194600
- Lpp: (TS28, knock-in reporter) PMID:24194600
- Fastkd5: (TS28, knock-in reporter) PMID:24194600
- Rbp4: (TS23, RT-PCR) PMID:18554416; (TS26, RT-PCR) PMID:18554416; 3 more
- Braf: (TS28, RT-PCR); (TS26, RNA in situ) PMID:28973166
- Prss8: (TS28, RT-PCR) PMID:20152175; (TS23, RNA in situ) PMID:21267068; 1 more
- Dkk2: (TS22, RT-PCR) PMID:26450967; (TS20, RT-PCR) PMID:26450967
- Mfsd8 (major facilitator superfamily domain containing 8): (TS28, knock-in reporter) PMID:24194600
- Slc25a35: (TS28, knock-in reporter) PMID:24194600
- Gch1: (TS22, RNA in situ) PMID:14681479
- Efemp2: (TS28, knock-in reporter); (TS28, RT-PCR)
- Tor1aip1: (TS28, knock-in reporter) PMID:24194600
- Bex4: (TS23, RNA in situ) PMID:21267068; (TS21, RT-PCR) PMID:25143383
- Atp1a1: (TS22, RNA in situ) PMID:14681479
- Mir187: (TS24, RT-PCR) PMID:17936263; (TS28, RT-PCR) PMID:17936263; 1 more
- Mrgpre: (TS28, knock-in reporter) PMID:24194600
- Pecam1: (TS28, immunohistochemistry) PMID:17360568; (TS26, immunohistochemistry) PMID:26243869; 1 more
- St6gal1: (TS22, RNA in situ) PMID:14681479
- Paqr9: (TS21, RT-PCR) PMID:18769639; (TS25, RT-PCR) PMID:18769639; 2 more
- Anks4b: (TS28, western) PMID:15461667; (TS28, RT-PCR) PMID:15461667
- Usp22: (TS28, knock-in reporter) PMID:24194600
- Sh3bgr: (TS22, RNA in situ) PMID:14681479
- Serpina1c: (TS23, RNA in situ) PMID:21267068
- Sem1: (TS28, RT-PCR); (TS22, RNA in situ) PMID:14681479
- Slc44a3 (solute carrier family 44, member 3): (TS23, RNA in situ) PMID:21267068
- Lmo2 (LIM domain only 2): (TS22, RNA in situ) PMID:14681479
- Ptp4a3: (TS28, western) PMID:23555575
- Cldn24: (TS28, RT-PCR) PMID:22275141; (TS20, RT-PCR) PMID:22275141
- Chn1: (TS28, knock-in reporter) PMID:24194600
- Tatdn2: (TS28, knock-in reporter) PMID:24194600
- Cpa1: (TS28, RT-PCR) PMID:24390927; (TS27, western) PMID:15003629; 8 more
- Ppp1r35: (TS28, knock-in reporter) PMID:24194600
- Stk25: (TS22, RNA in situ) PMID:14681479
- Adipor1: (TS20, RNA in situ) PMID:15939384; (TS25, RT-PCR) PMID:18769639; 7 more
- Memo1 (mediator of cell motility 1): (TS22, RNA in situ) PMID:12466854
- Tbc1d4: (TS28, knock-in reporter) PMID:24194600
- Jag1: (TS20, immunohistochemistry) PMID:19501159; (TS27, RT-PCR) PMID:14702043; 8 more
- Cstb (cystatin B): (TS22, RNA in situ) PMID:14681479; (TS22, RNA in situ) PMID:12466854
- Alas2: (TS28, RT-PCR)
- Fgb: (TS28, knock-in reporter) PMID:24194600
- Abracl: (TS22, RNA in situ) PMID:14681479
- Ca15 (carbonic anhydrase 15): (TS22, RNA in situ) PMID:14681479
- Zfp346: (TS28, knock-in reporter) PMID:24194600
- Jak1: (TS28, RT-PCR)
- Fars2: (TS22, RNA in situ) PMID:14681479
- Ywhaz (tyrosine 3-monooxygenase/tryptophan 5-monooxygenase activation protein, zeta polypeptide): (TS28, RT-PCR)
- Wapl: (TS22, RNA in situ) PMID:14681479
- Dcaf17: (TS23, RNA in situ) PMID:21267068
- Sox12: (TS23, RT-PCR) PMID:16306355; (TS20, RT-PCR) PMID:12815626; 5 more
- St8sia2: (TS20, RNA in situ) PMID:9499389
- Akap11: (TS28, knock-in reporter) PMID:24194600
- Plk2: (TS23, RNA in situ) PMID:21267068; (TS22, RNA in situ) PMID:14681479
- Mars2: (TS28, knock-in reporter) PMID:24194600
- Pde2a (phosphodiesterase 2A, cGMP-stimulated): (TS22, RNA in situ) PMID:14681479
- Ldhc: (TS22, RNA in situ) PMID:14681479
- Rev3l: (TS28, knock-in reporter) PMID:24194600
- Usp8: (TS28, western) PMID:11500497
- Pkn1: (TS28, knock-in reporter) PMID:24194600
- Foxp1: (TS28, knock-in reporter) PMID:24194600
- Fam217b: (TS28, knock-in reporter) PMID:24194600
- Prr15l (proline rich 15-like): (TS28, knock-in reporter) PMID:24194600; (TS23, RNA in situ) PMID:21267068
- Skint7: (TS28, RT-PCR) PMID:18408721
- Echs1: (TS22, RNA in situ) PMID:14681479
- Bmp5: (TS23, RT-PCR) PMID:12666204; (TS25, RT-PCR) PMID:12666204; 6 more
- Pnoc: (TS28, RT-PCR)
- Mir15b (microRNA 15b): (TS27, RT-PCR) PMID:17936263; (TS28, RT-PCR) PMID:17936263; 1 more
- Cdh1: (TS27, immunohistochemistry) PMID:11960711; (TS27, immunohistochemistry) PMID:31323030; 21 more
- Cela2a: (TS28, northern) PMID:2294404; (TS26, northern) PMID:2294404; 3 more
- Srgap3 (SLIT-ROBO Rho GTPase activating protein 3): (TS22, RNA in situ) PMID:14681479
- Exosc8: (TS28, knock-in reporter) PMID:24194600
- Pkd1: (TS28, knock-in reporter) PMID:24194600; (TS27, western) PMID:9140045
- Ift22: (TS28, knock-in reporter) PMID:24194600
- Trp53inp1: (TS22, RNA in situ) PMID:14681479
- Acot3: (TS22, RNA in situ) PMID:14681479
- Anxa13: (TS23, RNA in situ) PMID:21267068
- Slc35d1: (TS28, knock-in reporter) PMID:24194600
